Organism: Homo sapiens
Source: miEAA, miRPathDB GO Cellular component mature

microRNAs (5):
- hsa-miR-148a-3p
- hsa-miR-424-3p
- hsa-miR-548ad-3p
- hsa-miR-548as-3p
- hsa-miR-5689

microRNA set: mitotic spindle midzone
